microRNA set: LMF2
Species: Homo sapiens
Database: miEAA, miRTarBase mature

microRNAs (5):
- hsa-miR-10b-5p
- hsa-miR-16-5p
- hsa-miR-27b-3p
- hsa-miR-3126-5p
- hsa-miR-6875-5p
